Gene list: abnormality of the coagulation cascade
Species: Homo sapiens
Database: Harmonizome dataset HPO Gene-Disease Associations
Description: An abnormality of the coagulation cascade, which is comprised of the contact activation pathway (also known as the intrinsic pathway) and the tissue factor pathway (also known as the extrinsic pathway) as well as cofactors and regulators. (Human Phenotype Ontology, HP_0003256)
Link: http://compbio.charite.de/hpoweb/showterm?id=HP:0003256
Set type: phenotype
Association: gene-phenotype associations by mapping disease genes to disease phenotypes
Measurement: association by data aggregation

Genes (46):
- AKR1D1 (aldo-keto reductase family 1 member D1)
- ALG6 (ALG6 alpha-1,3-glucosyltransferase)
- AMACR (alpha-methylacyl-CoA racemase)
- ANO6 (anoctamin 6)
- BCS1L (BCS1 ubiquinol-cytochrome c reductase complex chaperone)
- CYP7B1 (cytochrome P450 family 7 subfamily B member 1)
- DPAGT1 (dolichyl-phosphate N-acetylglucosaminephosphotransferase 1)
- DPM1 (dolichyl-phosphate mannosyltransferase subunit 1, catalytic)
- F10 (coagulation factor X)
- F11 (coagulation factor XI)
- F12 (coagulation factor XII)
- F13A1 (coagulation factor XIII A chain)
- F13B (coagulation factor XIII B chain)
- F2 (coagulation factor II, thrombin)
- F5 (coagulation factor V)
- F7 (coagulation factor VII)
- F8 (coagulation factor VIII)
- F9 (coagulation factor IX)
- FGA (fibrinogen alpha chain)
- FGB (fibrinogen beta chain)
- FGG (fibrinogen gamma chain)
- FLNA (filamin A)
- GFI1B (growth factor independent 1B transcriptional repressor)
- GGCX (gamma-glutamyl carboxylase)
- HSD3B7 (hydroxy-delta-5-steroid dehydrogenase, 3 beta- and steroid delta-isomerase 7)
- LMAN1 (lectin, mannose binding 1)
- MCFD2 (multiple coagulation factor deficiency 2, ER cargo receptor complex subunit)
- MGAT2 (alpha-1,6-mannosyl-glycoprotein 2-beta-N-acetylglucosaminyltransferase)
- MPI (mannose phosphate isomerase)
- NBEAL2 (neurobeachin like 2)
- PGM1 (phosphoglucomutase 1)
- PMM2 (phosphomannomutase 2)
- PRF1 (perforin 1)
- PROC (protein C, inactivator of coagulation factors Va and VIIIa)
- PROS1 (protein S)
- PTPN11 (protein tyrosine phosphatase non-receptor type 11)
- RFT1 (RFT1 glycolipid translocator homolog)
- RYR1 (ryanodine receptor 1)
- SERPINC1 (serpin family C member 1)
- SRD5A3 (steroid 5 alpha-reductase 3)
- STX11 (syntaxin 11)
- TRMU (tRNA mitochondrial 2-thiouridylase)
- UNC13D (unc-13 homolog D)
- VKORC1 (vitamin K epoxide reductase complex subunit 1)
- VWF (von Willebrand factor)
- XIAP (X-linked inhibitor of apoptosis)
